Organism: Homo sapiens
Source: DGIdb

Targets (28):
- AKT1 (AKT serine/threonine kinase 1): DTC
- AKT2 (AKT serine/threonine kinase 2): DTC
- BLK (BLK proto-oncogene, Src family tyrosine kinase): DTC
- CAMK1 (calcium/calmodulin dependent protein kinase I): DTC
- CDC42BPA (CDC42 binding protein kinase alpha): DTC
- CDK1 (cyclin dependent kinase 1): DTC
- CDK2 (cyclin dependent kinase 2): DTC
- CHUK (component of inhibitor of nuclear factor kappa B kinase complex): DTC
- DAPK3 (death associated protein kinase 3): DTC
- ERBB4 (erb-b2 receptor tyrosine kinase 4): DTC
- IRAK4 (interleukin 1 receptor associated kinase 4): DTC
- JAK2 (Janus kinase 2): DTC
- JAK3 (Janus kinase 3): DTC
- LIMK1 (LIM domain kinase 1): DTC
- MAPKAPK2 (MAPK activated protein kinase 2): DTC
- MAPKAPK3 (MAPK activated protein kinase 3): DTC
- NTRK2 (neurotrophic receptor tyrosine kinase 2): DTC
- PAK1 (p21 (RAC1) activated kinase 1): DTC
- PIM1 (Pim-1 proto-oncogene, serine/threonine kinase): DTC
- PRKCD (protein kinase C delta): DTC
- PRKCG (protein kinase C gamma): DTC
- PRKCZ (protein kinase C zeta): DTC
- PRKD2 (protein kinase D2): DTC
- ROCK1 (Rho associated coiled-coil containing protein kinase 1): DTC
- ROCK2 (Rho associated coiled-coil containing protein kinase 2): DTC
- RPS6KA3 (ribosomal protein S6 kinase A3): DTC
- RPS6KB1 (ribosomal protein S6 kinase B1): DTC
- STK3 (serine/threonine kinase 3): DTC

Compound: LAUROGUADINE
